Gene set: PAK3
Organism: Homo sapiens
Source: Harmonizome dataset KEA Substrates of Kinases
Set type: kinase
Association: substrate-kinase associations from low-throughput or high-throughput phosphoproteomics data
Measurement: association by data aggregation
p21 protein (Cdc42/Rac)-activated kinase 3. PAK proteins are critical effectors that link Rho GTPases to cytoskeleton reorganization and nuclear signaling. PAK proteins, a family of serine/threonine p21-activating kinases, serve as targets for the small GTP binding proteins Cdc42 and RAC and have been implicated in a wide range of biological activities. The protein encoded by this gene forms an activated complex with GTP-bound RAS-like (P21), CDC2 and RAC1 proteins which then catalyzes a variety of targets. This protein may be necessary for dendritic development and for the rapid cytoskeletal reorganization in dendritic spines associated with synaptic plasticity. Defects in this gene are the cause of non-syndromic mental retardation X-linked type 30 (MRX30), also called X-linked mental retardation type 47 (MRX47). Alternatively spliced transcript variants encoding different isoforms have been identified. [provided by RefSeq, Jul 2008] (NCBI Entrez Gene Database, 5063)
Link: http://www.ncbi.nlm.nih.gov/gene/5063

Genes (8):
- CALD1 (caldesmon 1)
- CTTN (cortactin)
- MYO6 (myosin VI)
- PAK3 (p21 (RAC1) activated kinase 3)
- RAF1 (Raf-1 proto-oncogene, serine/threonine kinase)
- STK4 (serine/threonine kinase 4)
- SYN1 (synapsin I)
- TNNI3 (troponin I3, cardiac type)
